Gene set: Steroid Biosynthesis(Homo sapiens)
Species: Homo sapiens
Database: Harmonizome dataset WikiPathways Pathways 2014
Link: http://www.wikipathways.org/instance/WP496_r69016
Set type: pathway

Genes (10):
- CPN1 (carboxypeptidase N subunit 1)
- CYP17A1 (cytochrome P450 family 17 subfamily A member 1)
- F13B (coagulation factor XIII B chain)
- HSD17B1 (hydroxysteroid 17-beta dehydrogenase 1)
- HSD17B2 (hydroxysteroid 17-beta dehydrogenase 2)
- HSD17B3 (hydroxysteroid 17-beta dehydrogenase 3)
- HSD17B4 (hydroxysteroid 17-beta dehydrogenase 4)
- HSD17B7 (hydroxysteroid 17-beta dehydrogenase 7)
- HSD3B1 (hydroxy-delta-5-steroid dehydrogenase, 3 beta- and steroid delta-isomerase 1)
- HSD3B2 (hydroxy-delta-5-steroid dehydrogenase, 3 beta- and steroid delta-isomerase 2)
